# TEAD3 (TEA domain transcription factor 3)

Organism: Homo sapiens
Source: ChEA3 tissue library, fibroblast
Content: genes co-expressed with the factor in samples of this tissue

Co-expressed genes (300):
ZYX, LASP1, SYDE1, FLNA, CNTNAP1, TTYH3, ATN1, ARHGAP23, SPEG, MINK1, RAI1, COL1A1, BCL9L, CTIF, MLLT1, MYO1C, MYL9, DAPK3, BCAR1, MGRN1, ZC3H7B, PLXNB2, ZNF865, FKBP10, ADCY6,
TFE3, SCAF1, GNB2, SORBS3, MYH9, RRBP1, FURIN, ZDHHC8, SLC4A2, PRKACA, PPP1R12C, CDC42EP1, ARHGDIA, ARHGEF1, SLC39A7, ANKRD52, PTMS, DMPK, DVL3, FBLIM1, DAB2IP, POFUT2, MAN2B1, AP2A1, ULK1,
MAP7D1, NLGN2, LZTS2, AGRN, INPPL1, FBRS, ADGRA2, PTPA, KIRREL1, MAPKAPK2, ARHGEF17, CEP170B, WIZ, CAVIN1, LOXL2, ACTN4, CAMTA2, MRC2, ACTN1, EMILIN1, CHPF2, PLXND1, SRF, SERPINH1, ZFAND3,
SLC38A10, TLE5, PPARD, CNN1, CNOT12, HDAC7, ANXA6, TMEM184B, PTK7, TSC22D4, GNAI2, MAP4, SBNO2, NCOR2, TAGLN, SELENON, PACS1, TMEM214, PPP1R18, ANAPC2, ISY1-RAB43, LMF2, SLC9A1, KIFC3, SEC16A,
NCKAP5L, WDTC1, CIC, HNRNPUL2-BSCL2, GNA12, SRC, LENG8, NDST1, PPP6R1, TNRC18, ERF, GPC1, LMOD1, MYO9B, ATF6B, PIP5K1C, NUCB1, PDLIM7, VASP, RAB11FIP3, NIBAN2, TMEM240, PIEZO1, CUEDC1, G6PD,
ZNF512B, TMEM259, TLN1, ARHGEF25, MRTFA, RAB5C, TNS3, GRINA, GALNT2, PLEKHG2, CLSTN1, TP53I11, SLC16A3, ATXN7L3, INF2, MOGS, DAAM2, SYMPK, GPSM1, DLGAP4, MGAT4B, COL4A2, P4HB, FZD2, AP2A2,
GIPC1, ECE1, EHD2, MAST2, ARFGAP1, AKT1, STIM1, SCYL1, COL16A1, ABL1, SHC1, GSK3A, SKI, ITM2C, GPR107, EML3, TBC1D9B, MAFK, ATP2A2, PRR12, FSCN1, PPP1R9B, BAHCC1, PRKCSH, CTDSP1,
DLG4, LRP5, FHIP2B, SLC12A4, EHBP1L1, PNPLA6, COL5A1, GNA11, MARVELD1, MGAT1, CHD3, NHERF2, RUSF1, MBOAT7, RIN3, RXRB, P3H3, KCTD11, CD81, KLF16, DLST, RAVER1, ATXN2L, PLXNA1, IRAG1,
NECTIN2, UBALD1, FAM20C, DNAJB2, OSBPL5, EHD1, SDF4, CDC42BPB, LTBP3, USF2, SYVN1, PHC2, GRK2, GLIS2, NXN, RARA, KDELR1, ABCA2, ZMIZ2, TBKBP1, MEGF8, PLOD1, RUSC2, KLHL29, CASKIN2,
LDB1, SCARF2, TMED9, IGFBP4, KMT2B, STX5, TRAF7, RING1, BCL2L2, REPIN1, REXO1, LIMK1, MEIS3, ZDHHC5, TOR4A, RPS6KA4, CPSF1, PCNX3, SLC2A4RG, NACC1, COL1A2, SUN2, CARM1, CTDSP2, RIC8A,
LAMB2, CSNK1G2, UBE2Z, KANK2, PPDPF, UBXN6, SH3GLB2, SLC6A9, TGFB1, APP, MPRIP, TRIM8, BET1L, BTBD2, RERE, GNB1, RASA3, RAB1B, RAPGEF1, ORMDL3, EVI5L, CD99L2, SH2B1, LAMP1, PXN,
ABCC1, RAB11FIP5, NOMO2, LRP1, TNS1, CHPF, CD151, U2AF2, FAM234A, INTS1, MED25, HSPG2, CD248, BMP1, SEC61A1, MARK4, AKT1S1, TNS2, GANAB, SUPT6H, CPZ, BGN, SLC44A2, KLHL17, TESK1
